Organism: Homo sapiens
Source: Harmonizome dataset GeneRIF Biological Term Annotations
Set type: biological term
Association: gene-biological term associations from literature-supported statements describing functions of genes
Measurement: association by literature curation

Genes (7):
- NCSTN (nicastrin)
- COL7A1 (collagen type VII alpha 1 chain)
- PSENEN (presenilin enhancer, gamma-secretase subunit)
- IL22 (interleukin 22)
- S100A7 (S100 calcium binding protein A7)
- DEFB4A (defensin beta 4A)
- PSEN1 (presenilin 1)

Set: inversa
